# UCUAGGA

Organism: Mus musculus
Source: miEAA, miRBase Seed family mature

microRNAs (1):
mmu-miR-1929-5p
